ELF1 (E74 like ETS transcription factor 1)
Homo sapiens, ChEA3 tissue library, fibroblast

Content: genes co-expressed with the factor in samples of this tissue

Co-expressed genes (300):
IFI16, SLFN5, HLA-E, IFIH1, SERPING1, OSMR, IL1R1, GBP1, CTSO, SAMD9L, MX2, ANTXR1, EPSTI1, C1S, SECTM1, IFIT1, THBS2, ERAP1, MXRA5, PNRC1, DTX3L, TNFSF10, C1R, KLF9, BCL6,
IFIT3, VGLL3, PDGFRB, PLEKHA4, TRANK1, RIGI, EVC, APOL6, C1RL, AEBP1, PLSCR4, TNS3, WIPF1, WNT5A, KIF26B, CYBRD1, RUNX1, DDX60, ZNFX1, FNDC3B, CEBPB, GBP4, BATF2, CRISPLD2, USP53,
OAS2, EFCAB14, JAK1, CTDSP2, ANGPTL2, TIMP2, PRRX1, NCOA7, ARID5A, PARVA, SNX9, CMPK2, MTCO2P8, HERC6, MARF1, ALDH1L2, TRIM25, NFIL3, SCARB2, DDX60L, MKX, WASL, RECK, IFIT2, DAAM2,
PARP14, MME, NR4A3, SLC2A10, NID1, STAT1, ANO6, MAML2, FKBP9, ISG20, ADAMTS2, ZCCHC24, FBLN1, NDRG1, GAS1, TWIST2, CLMP, NIPAL2, PCGF5, FBXL7, DAB2, RNF103, OPTN, APOL3, CDH11,
MX1, TCIM, PAM, RIPK1, CEMIP, COL1A2, MYOF, SOS1, TGOLN2, LUM, GBP2, THNSL2, HLA-F, ZFP36L1, PTPRM, BMPR2, COL12A1, XAF1, CACNA1C, RP11-397E7.1, LAMC1, DRAM1, PLSCR1, FMOD, PEAK1,
CSRNP1, THBS1, EHBP1, PTPN21, H6PD, SAMHD1, MAP3K8, SSC5D, TRIM22, LRP1, STAT3, OAS1, ATF7, GBP3, IL6ST, MASP1, IFI44, PML, KDM6B, CALCOCO1, CPQ, RANBP9, DENND2B, PALM2AKAP2, PPFIBP1,
MSRB3, WARS1, CLIP4, SVEP1, VDR, CSF1, CAST, NFKB1, FBLN2, RAB3GAP1, CSGALNACT2, ARHGAP29, TAP1, RHOQ, OASL, CEBPD, SHOX2, FAP, ATF3, CALD1, PARP4, MID2, TYMP, TAP2, TRAM1,
FOSL2, AHR, RNF213, SAMD9, ADGRA2, FOSB, PKD2, LMCD1, OAS3, WBP1L, IRF2, COL15A1, COLEC12, CREBRF, JUNB, ZFP36, UNC93B1, PLXNC1, SEMA3D, TBX18, COL16A1, TMEM87B, GPNMB, KIRREL1, STAT6,
RAP1A, ITPRIPL2, TDRD7, MMP2, COL6A3, NUB1, LGALS8, TBX5, TEAD1, LAMA2, SAMD4A, EPAS1, ADAM33, CIMAP1B, BGN, SHFL, SLC9D1, EPS15, FSTL1, SEPTIN10, SEL1L, CD109, FBLN5, HERC5, OSR2,
LAMB2, ATP2B4, HIF1A, DPP4, DOCK1, PARP9, TAB2, GNS, ARHGAP21, OLFML1, DCAF6, BACE1, RP11-90E9.1, PRELP, IGFBP4, GEM, TSHZ1, CALHM2, CLIP3, DCAF5, GLIS3, FREM3, CCL2, MYADM, CCL3,
BHLHE40, ITPKB, IRAK3, PTGFR, PRDM2, PLAGL1, CXCL11, KANK2, PTPRE, SPSB1, TGFBR2, ZMYND11, ACVR1, DDR2, TBC1D2B, MAN1A1, ZBTB38, APOL1, SEPTIN11, HLA-H, PARD3B, RAPH1, COL3A1, YAP1, HLA-T,
PATL1, CYTH3, APPL2, HERPUD2, BMP2K, NR4A1, CNTNAP1, CYP7B1, NBR1, LIMA1, TPCN1, CTSS, CPD, SPRED2, RP11-810O3.2, GNG12, ATP11B, PARP12, SLC15A3, PIK3CA, APOL2, TNS2, SASH1, CUL4B, ACSL1
